Organism: Drosophila melanogaster
Source: Alliance of Genome Resources disease annotations
Evidence codes: IEA electronic annotation

Associated genes (4):
- hts (hu li tai shao): implicated via orthology, IEA based on ADD1 (Hsa)
- InR (Insulin-like receptor): marker via orthology, IEA based on Igf1r (Rno)
- LRP1 (LDL receptor protein 1): implicated via orthology, IEA based on Lrp1 (Mmu)
- Nos (Nitric oxide synthase): marker via orthology, IEA based on Nos2 (Rno)

Disease: gastroschisis
A congenital defect with major fissure in the ABDOMINAL WALL lateral to, but not at, the UMBILICUS. This results in the extrusion of VISCERA. Unlike OMPHALOCELE, herniated structures in gastroschisis are not covered by a sac or PERITONEUM.
Identifier: DOID:11044
Synonyms: congenital fissure of the abdominal cavity; gastroschises
Parent terms: is a physical disorder; is a Abdominal Hernia; is a Musculoskeletal Abnormalities
